microRNA set: GO0005782 peroxisomal matrix
Species: Homo sapiens
Database: miEAA, miRWalk GO mature

microRNAs (41):
hsa-miR-1-3p, hsa-miR-101-3p, hsa-miR-106b-5p, hsa-miR-10a-5p, hsa-miR-1180-3p, hsa-miR-1226-3p, hsa-miR-124-3p, hsa-miR-1260b, hsa-miR-155-5p, hsa-miR-16-5p, hsa-miR-181b-5p, hsa-miR-193b-3p, hsa-miR-204-5p, hsa-miR-20a-5p, hsa-miR-21-5p, hsa-miR-22-3p, hsa-miR-221-3p, hsa-miR-24-3p, hsa-miR-25-3p, hsa-miR-26b-5p, hsa-miR-27a-3p, hsa-miR-30a-5p, hsa-miR-30b-5p, hsa-miR-30c-2-3p, hsa-miR-320a-3p,
hsa-miR-324-5p, hsa-miR-331-3p, hsa-miR-335-5p, hsa-miR-33a-5p, hsa-miR-484, hsa-miR-488-3p, hsa-miR-489-3p, hsa-miR-505-5p, hsa-miR-615-3p, hsa-miR-744-5p, hsa-miR-769-5p, hsa-miR-877-3p, hsa-miR-92b-3p, hsa-miR-92b-5p, hsa-miR-93-3p, hsa-miR-98-5p
